# creatine transmembrane transporter activity

Organism: Bos taurus
Source: Gene Ontology annotations
Aspect: molecular function
Evidence codes: IEA electronic annotation

Enables the transfer of creatine from one side of a membrane to the other. Creatine is a compound synthesized from the amino acids arginine, glycine, and methionine that occurs in muscle.

Genes annotated directly (2):
- SLC16A12 (solute carrier family 16 member 12): enables, IEA
- SLC16A9 (solute carrier family 16 member 9): enables, IEA

Further genes annotated to more specific terms (1):
SLC6A8

Identifier: GO:0005308
Parent terms: is a monocarboxylic acid transmembrane transporter activity; is a modified amino acid transmembrane transporter activity
Child terms with annotated genes: creatine:sodium symporter activity (1)
